Organism: Homo sapiens
Source: miEAA, miRTarBase mature

microRNAs (7):
hsa-miR-556-5p, hsa-miR-4698, hsa-miR-6807-5p, hsa-miR-513b-3p, hsa-miR-4517, hsa-miR-1-3p, hsa-miR-3163

microRNA set: TMX1
